Organism: Mus musculus
Source: Mouse Genome Informatics, Mammalian Phenotype annotations of single-gene genotypes

Genes whose perturbation gives this phenotype (9):
- Agtpbp1 (ATP/GTP binding protein 1): Agtpbp1<pcd>/Agtpbp1<pcd> PMID:2077109
- Atoh1 (atonal bHLH transcription factor 1): Atoh1<tm1(cre/ERT2)Mhos>/Atoh1<tm1(cre/ERT2)Mhos> PMID:19439493
- Atp2b2 (ATPase, Ca++ transporting, plasma membrane 2): Atp2b2<dfw>/Atp2b2<dfw> PMID:11875276
- Grid2 (glutamate receptor, ionotropic, delta 2): Grid2<Lc>/Grid2<+> PMID:2077109
- Hoxb1 (homeobox B1): Hoxb1<tm1.1Mist>/Hoxb1<tm1.1Mist>
- Hoxb2 (homeobox B2): Hoxb2<tm3.2Fmr>/Hoxb2<tm3.2Fmr> PMID:23408898
- Il17rd (interleukin 17 receptor D): Il17rd<Gt(KST223)Byg>/Il17rd<Gt(KST223)Byg> PMID:17442811; Il17rd<Gt(KST223)Byg>/Il17rd<+> PMID:17442811
- Kcnj6 (potassium inwardly-rectifying channel, subfamily J, member 6): Kcnj6<wv>/Kcnj6<wv> PMID:2077109
- Rora (RAR-related orphan receptor alpha): Rora<sg>/Rora<sg> PMID:2077109

Further genes annotated to more specific terms (1):
- Otof (otoferlin)

Phenotype: abnormal cochlear VIII nucleus morphology
any structural anomaly of two paired brainstem nuclei, the dorsal cochlear nucleus and the ventral cochlear nucleus, that lie dorsal and ventral, respectively, to the inferior cerebellar peduncle at the rostral pole of the medulla; the cochlear nuclei receive input from the cochlear nerve and send projections to the inferior colliculus, the medial geniculate, and other forebrain structures
Identifier: MP:0012490
Synonyms: abnormal cochlear nucleus morphology
Parent terms: is a abnormal pons morphology
Child terms with annotated genes: decreased cochlear VIII nucleus size (1)
